GLYCYRRHETINIC ACID
Homo sapiens, Harmonizome dataset DGIdb Drug Targets 2026

Link: https://dgidb.org/results?searchType=drug&searchTerms=GLYCYRRHETINIC ACID
Set type: drug
Association: protein-drug associations by data aggregation and curation
Measurement: association by data aggregation

Genes (16):
AKR1B10, HSD11B2, MYOD1, PRKCB, TAC1, PRKCA, SERPINE1, BGLAP, PRKCD, HSD11B1, PPARG, CYP2C9, CYP2C19, POLK, CYP2D6, CYP3A4
